# sinus venosus morphogenesis

Organism: Homo sapiens
Source: Gene Ontology annotations
Aspect: biological process
Evidence codes: IEA electronic annotation; ISS sequence or structural similarity

The process in which the sinus venosus is generated and organized. The sinus venosus is a heart chamber attached to the atrium on the venous side of the embryonic heart.

Genes annotated directly (1):
- MESP1 (mesoderm posterior bHLH transcription factor 1): involved in, ISS; IEA

Identifier: GO:0003236
Parent terms: is a cardiac chamber morphogenesis; part of sinus venosus development
